GO term: ceramide 1-phosphate binding
Species: Sus scrofa
Database: Gene Ontology annotations
Description: Binding to ceramide 1-phosphate.
Identifier: GO:1902387
Parent terms: is a phospholipid binding; is a anion binding; is a ceramide binding
Aspect: molecular function
Evidence codes: IBA biological aspect of ancestor

Genes annotated directly (3):
- GLTPD2 (glycolipid transfer protein domain containing 2): enables, IBA
- GLTP (glycolipid transfer protein): enables, IBA
- PLEKHA8 (pleckstrin homology domain containing A8): enables, IBA
